Relations of Homo sapiens MRPL40 in MSigDB transcription factor motif sets, through Pathway Commons

MRPL40 has its expression controlled by ARNT; E2F1; E2F4; ELK1; GATA1; GTF3A; HIF1A; HNF4A; ITGAL; LEF1; MAX; MYC; MYOD1; NF1; PAX2; RB1; SPZ1; TCF3; TFDP1; TFDP2.